interleukin-6-mediated signaling pathway (GO:0070102)
Rattus norvegicus, miEAA, GO Annotations indirect mature

microRNAs (6):
rno-miR-124-3p, rno-miR-146a-5p, rno-miR-17-5p, rno-miR-182, rno-miR-29a-3p, rno-miR-98-5p
